positive regulation of TRAIL-activated apoptotic signaling pathway
Canis lupus familiaris, Gene Ontology annotations

Any process that activates or increases the frequency, rate or extent of TRAIL-activated apoptotic signaling pathway.

Identifier: GO:1903984
Synonyms: positive regulation of TRAIL-activated extrinsic apoptotic signaling pathway; positive regulation of TRAIL-induced apoptotic signaling pathway; positive regulation of tumor necrosis factor-related apoptosis-inducing ligand apoptotic signaling pathway; up regulation of TRAIL-activated apoptotic signaling pathway; up regulation of TRAIL-activated extrinsic apoptotic signaling pathway; up regulation of TRAIL-induced apoptotic signaling pathway
Parent terms: is a positive regulation of extrinsic apoptotic signaling pathway via death domain receptors; is a regulation of TRAIL-activated apoptotic signaling pathway
Regulates: positively regulates TRAIL-activated apoptotic signaling pathway
Aspect: biological process
Evidence codes: IEA electronic annotation

Genes annotated directly (1):
- ATF3 (activating transcription factor 3): involved in, IEA
